MPDU1-CDG ORPHA:79323
Homo sapiens, Enrichr library Orphanet Augmented 2021

Set type: genes associated with a disease
Resource: http://www.orphadata.org/

Genes (101):
- ITPA (inosine triphosphatase)
- MOGS (mannosyl-oligosaccharide glucosidase)
- WRAP53 (WD repeat containing antisense to TP53)
- BOLA2B (bolA family member 2B)
- TARBP2 (TARBP2 subunit of RISC loading complex)
- AP2S1 (adaptor related protein complex 2 subunit sigma 1)
- PSMB3 (proteasome 20S subunit beta 3)
- AUP1 (AUP1 lipid droplet regulating VLDL assembly factor)
- SLC39A1 (solute carrier family 39 member 1)
- VPS25 (vacuolar protein sorting 25 homolog)
- DPAGT1 (dolichyl-phosphate N-acetylglucosaminephosphotransferase 1)
- ERAL1 (Era like 12S mitochondrial rRNA chaperone 1)
- MPDU1 (mannose-P-dolichol utilization defect 1)
- EIF5A (eukaryotic translation initiation factor 5A)
- PEMT (phosphatidylethanolamine N-methyltransferase)
- AAR2 (AAR2 splicing factor)
- MYDGF (myeloid derived growth factor)
- EBP (EBP cholestenol delta-isomerase)
- EIF3I (eukaryotic translation initiation factor 3 subunit I)
- MRPS18A (mitochondrial ribosomal protein S18A)
- UQCRC1 (ubiquinol-cytochrome c reductase core protein 1)
- GET3 (guided entry of tail-anchored proteins factor 3, ATPase)
- DPP3 (dipeptidyl peptidase 3)
- MANF (mesencephalic astrocyte derived neurotrophic factor)
- PFN1 (profilin 1)
- TMED1 (transmembrane p24 trafficking protein 1)
- DDX49 (DEAD-box helicase 49)
- SEC13 (SEC13 homolog, nuclear pore and COPII component)
- ZFPL1 (zinc finger protein like 1)
- AHCY (adenosylhomocysteinase)
- INTS5 (integrator complex subunit 5)
- AKR1A1 (aldo-keto reductase family 1 member A1)
- GFUS (GDP-L-fucose synthase)
- ELP5 (elongator acetyltransferase complex subunit 5)
- WDR18 (WD repeat domain 18)
- GMPPA (GDP-mannose pyrophosphorylase A)
- FAM174C (family with sequence similarity 174 member C)
- SLC35A2 (solute carrier family 35 member A2)
- MTX1 (metaxin 1)
- APH1A (aph-1A gamma-secretase subunit)
- PES1 (pescadillo ribosomal biogenesis factor 1)
- NOC4L (nucleolar complex associated 4 homolog)
- PRDX4 (peroxiredoxin 4)
- PSMD13 (proteasome 26S subunit, non-ATPase 13)
- EIF6 (eukaryotic translation initiation factor 6)
- CHTF8 (chromosome transmission fidelity factor 8)
- SLC35B2 (solute carrier family 35 member B2)
- MRPL12 (mitochondrial ribosomal protein L12)
- MRPS2 (mitochondrial ribosomal protein S2)
- SCAMP3 (secretory carrier membrane protein 3)
- ATG101 (autophagy related 101)
- LYPLA2 (lysophospholipase 2)
- ELOVL1 (ELOVL fatty acid elongase 1)
- REEP4 (receptor accessory protein 4)
- TMED9 (transmembrane p24 trafficking protein 9)
- GSS (glutathione synthetase)
- SLC61A1 (solute carrier family 61 member 1)
- ALG1 (ALG1 chitobiosyldiphosphodolichol beta-mannosyltransferase)
- PSMB7 (proteasome 20S subunit beta 7)
- DOLK (dolichol kinase)
- MTFP1 (mitochondrial fission process 1)
- RNF25 (ring finger protein 25)
- SEC61A1 (SEC61 translocon subunit alpha 1)
- TPRA1 (transmembrane protein adipocyte associated 1)
- PPIB (peptidylprolyl isomerase B)
- NAGLU (N-acetyl-alpha-glucosaminidase)
- SLC52A2 (solute carrier family 52 member 2)
- AAMP (angio associated migratory cell protein)
- SIRT6 (sirtuin 6)
- PRELID1 (PRELI domain containing 1)
- TEN1 (TEN1 subunit of CST complex)
- LMAN2 (lectin, mannose binding 2)
- MRPL27 (mitochondrial ribosomal protein L27)
- TMX2 (thioredoxin related transmembrane protein 2)
- PSMB6 (proteasome 20S subunit beta 6)
- BRMS1 (BRMS1 transcriptional repressor and anoikis regulator)
- RPN1 (ribophorin I)
- TMEM141 (transmembrane protein 141)
- RFXANK (regulatory factor X associated ankyrin containing protein)
- SURF4 (surfeit 4)
- SMPD2 (sphingomyelin phosphodiesterase 2)
- THOC6 (THO complex subunit 6)
- TMEM208 (transmembrane protein 208)
- PSMC3 (proteasome 26S subunit, ATPase 3)
- IFRD2 (interferon related developmental regulator 2)
- MRPL43 (mitochondrial ribosomal protein L43)
- ISOC2 (isochorismatase domain containing 2)
- MCRS1 (microspherule protein 1)
- PSMB4 (proteasome 20S subunit beta 4)
- FKBPL (FKBP prolyl isomerase like)
- TUFM (Tu translation elongation factor, mitochondrial)
- RRP9 (ribosomal RNA processing 9, U3 small nucleolar RNA binding protein)
- SNRPB (small nuclear ribonucleoprotein polypeptides B and B1)
- YIF1A (Yip1 interacting factor homolog A, membrane trafficking protein)
- JAGN1 (jagunal vesicle mediated transporter 1)
- HSD17B10 (hydroxysteroid 17-beta dehydrogenase 10)
- SDF2L1 (stromal cell derived factor 2 like 1)
- MRPL54 (mitochondrial ribosomal protein L54)
- POLDIP2 (DNA polymerase delta interacting protein 2)
- TMEM147 (transmembrane protein 147)
- DDOST (dolichyl-diphosphooligosaccharide--protein glycosyltransferase non-catalytic subunit)
